GTP binding (GO:0005525)
Caenorhabditis elegans, WormEnrichr library GO Molecular Function GeneRIF Predicted zscore

Set type: genes predicted for the term from their co-expression with genes already linked to it

Genes (200):
trk-1, jip-1, qui-1, C05E11.3, ptp-3, cpna-5, jmjd-3.1, elks-1, K09F5.6, ccb-1, set-16, zag-1, sax-3, dep-1, C14A11.2, ncam-1, mig-38, unc-80, rimb-1, Y39G10AR.11, crb-1, rgs-6, W03G11.4, F32B5.7, C35E7.4,
rga-9, ogt-1, nhl-3, sad-1, fmil-1, csk-1, baz-2, che-12, ddr-1, ebax-1, sdn-1, twk-2, ttyh-1, syd-2, lad-2, unc-2, C03H5.6, R04E5.8, F10E7.9, dgk-1, ptp-1, gpa-7, egl-27, set-19, lin-17,
C29H12.6, unc-41, cdh-4, miz-1, plx-1, cnt-2, marc-5, slo-1, zoo-1, toe-4, ldb-1, unc-13, F46H5.4, snx-27, anoh-2, nrx-1, nca-2, syg-2, Y64G10A.7, lrp-2, zfh-2, cls-3, daf-19, T28D6.4, klc-2,
daf-5, K05F1.6, sma-9, mpz-1, unc-70, madd-2, vab-15, rpm-1, T04C9.1, ZK287.1, F28E10.1, unc-10, chd-7, Y97E10AR.1, coh-1, ten-1, lin-14, toca-1, mig-39, cest-19, hmr-1, dpy-21, glc-3, wdfy-3, cdh-1,
unc-79, lgl-1, aex-3, unc-31, arrd-4, apa-2, lrk-1, rbf-1, unc-26, magi-1, efn-4, syd-1, ceh-44, gogo-1, cbp-1, unc-103, bug-1, pqn-41, fmi-1, max-1, let-526, M03C11.1, vab-1, B0198.3, tba-5,
rpi-2, vps-50, daf-3, ncx-3, olrn-1, ddr-2, mab-20, dyn-1, ptrg-1, lrch-1, F53C3.5, egl-2, egl-10, lin-59, nlr-1, afd-1, egl-30, unc-16, gei-8, dlg-1, spc-1, sax-7, grdn-1, mfsd-6, mapk-15,
K10C3.4, F25F8.1, grk-1, hst-3.2, F47G4.4, tbc-8, Y54G2A.26, chd-3, C06B8.7, Y73F8A.5, M02E1.1, unc-33, dgk-3, gpb-1, syg-1, unc-53, mig-10, rig-1, cam-1, F54C8.6, F26F12.3, ctbp-1, rbc-1, unc-44, sul-2,
unc-73, cla-1, dip-2, unc-18, F33G12.6, jnk-1, ceh-6, daf-1, shn-1, dys-1, cfi-1, cdh-3, sup-37, jac-1, pac-1, zfp-1, unc-40, plx-2, vab-3, nsy-1, tol-1, aat-3, che-3, Y43F8C.3, lst-6
